Organism: Mus musculus
Source: miEAA, GO Annotations indirect mature

microRNAs (8):
mmu-miR-149-5p, mmu-miR-17-5p, mmu-miR-181a-5p, mmu-miR-324-3p, mmu-miR-3964, mmu-miR-425-5p, mmu-miR-541-5p, mmu-miR-758-3p

microRNA set: cerebellar cortex formation (GO:0021697)
